microRNA: gga-miR-3537
Species: Gallus gallus
Database: miRDB v6.0
Method: targets predicted by MirTarget, scored from 50 to 100; a score above 80 is most likely real

Predicted targets, score 80 to 90 (23):
ARID4A CHAMP1 CLDN8 COPA CTTNBP2 CYP4A22 FAM135A IPMK MRPS26 NIPA1 NKIRAS1 NKX3-2 RASGEF1A RBM46 RNF146 RNPC3 RNPEPL1 SEC22B SLC39A10 TAF5 TENM3 TRIO XKR7

Predicted targets, score 90 to 100 (6):
CHPF2, CREB5, LCA5L, LOC422929, UBE2E2, ZRANB3

Transcript models since retired from RefSeq, score 80 or more (13):
- XM_015286434
- XM_015301285
- XM_015301299
- XM_015301293
- XM_015277146
- XM_015281796
- XM_015286027
- XM_015297008
- XM_004947701
- XM_015284758
- XM_015284802
- XM_015297011
- XM_015283465
